C syndrome
Homo sapiens, Alliance of Genome Resources disease annotations

A syndrome characterized by trigonocephaly, psychomotor retardation, hypotonia, variable cardiac defects, redundant skin, and dysmorphic facial features that has material basis in heterozygous mutation in the CD96 gene on chromosome 3q13.1-q13.2.

Identifier: DOID:0111581
Synonyms: Opitz C trigonocephaly; Opitz trigonocephaly C syndrome; Opitz trigonocephaly syndrome; OTCS; trigonocephaly C syndrome; trigonocephaly syndrome
Parent terms: is a autosomal dominant disease; is a intellectual disability; is a syndrome; is a craniosynostosis; is a skin disease; is a Facies; is a Psychomotor Disorders
Evidence codes: IAGP association of genotype and phenotype

Associated genes (1):
- CD96 (CD96 molecule): implicated, IAGP
